Organism: Homo sapiens
Source: Enrichr library GTEx Tissues V8 2023
Set type: genes expressed above or below average in a tissue or tissue sample
Resource: https://gtexportal.org/home/

Up-regulated or higher (100):
ZNF496 TCEAL4 ESR1 LONRF2 SPEF2 SYTL4 ZBTB12 SERTM1 OSR2 GAS1 EPHB4 LINGO2 MEIS3 MASP1 RXFP2 AXIN2 ZCCHC12 TBL1X SMO ADAMTSL5 DCHS1 CAPN6 TEX15 KLHL13 HOXA11
XKR5 HOXD4 GPR161 RSPO1 ACSM3 ADAMTS19 CEP135 ALX3 TMEM200B HOXA10 B3GLCT WT1 RAD51B EMX2 CDH24 PGR GATA2 ISOC1 HOXD10 PRLR MEX3A MITF CCDC171 FREM1 BNC2
IL17RD ENPP1 GUCY1A2 RAMP1 TBC1D1 TCEAL1 TRPC4 USP31 HOXD11 RAP2C PTGER3 ISLR TCF23 TMEM200A DET1 STK26 ZNF516 BTBD19 NXNL2 ALDH1A2 LEFTY2 POMGNT2 MEIS1 BCL9 SULF2
RPRM HOXD9 CDKL1 KCNG1 ADAM33 SNCAIP TIPE3 MATN1 SLC24A3 FRMD7 RAB11FIP2 PTK7 MOXD1 RERG MAMDC2 SLC7A3 HOXA6 ATP8B4 TAB3 PBX1 HOXD3 PAWR MEIS2 AR SLC37A3

Set: Uterus Female 50-59
